# receptor recycling

Organism: Danio rerio
Source: Gene Ontology annotations
Aspect: biological process
Evidence codes: IBA biological aspect of ancestor; IDA direct assay; IEA electronic annotation

The process that results in the return of receptor molecules to an active state and an active cellular location after they have been stimulated by a ligand. An active state is when the receptor is ready to receive a signal.

Genes annotated directly (5):
- rep15 (RAB15 effector protein): involved in, IEA
- snx27a (sorting nexin 27a): involved in, IBA
- prkcg (protein kinase C, gamma): acts upstream of or within, IDA PMID:19366675; IDA PMID:20525069
- snx17 (sorting nexin 17): involved in, IBA
- caly (calcyon neuron specific vesicular protein): involved in, IBA

Further genes annotated to more specific terms (1):
- pex2 (peroxisomal biogenesis factor 2)

Identifier: GO:0001881
Parent terms: is a receptor metabolic process
Child terms with annotated genes: protein import into peroxisome matrix, receptor recycling (1)
